Embryonal Rhabdomyosarcoma
Homo sapiens, DisGeNET, all sources

UMLS: C0206656
Class: Neoplastic Process

Score 0.3 or more (8):
SLC67A1, MYOD1, YAP1, BUB1B, DMD, ARID1A, SETD2, BCOR

Score 0.1 to 0.3 (3):
DICER1, FOXO1, PAX3

Score below 0.1, mostly text-mined (110):
- PAX7 (paired box 7)
- MYOG (myogenin)
- HRAS (HRas proto-oncogene, GTPase)
- IGF2 (insulin like growth factor 2)
- TP53 (tumor protein p53)
- GLI1 (GLI family zinc finger 1)
- NRAS (NRAS proto-oncogene, GTPase)
- PIK3CA (phosphatidylinositol-4,5-bisphosphate 3-kinase catalytic subunit alpha)
- MAPK1 (mitogen-activated protein kinase 1)
- ACTB (actin beta)
- NR0B1 (nuclear receptor subfamily 0 group B member 1)
- ALK (ALK receptor tyrosine kinase)
- CDK4 (cyclin dependent kinase 4)
- DES (desmin)
- EPHB2 (EPH receptor B2)
- HGF (hepatocyte growth factor)
- KRAS (KRas proto-oncogene, GTPase)
- MDM2 (MDM2 proto-oncogene)
- MYCN (MYCN proto-oncogene, bHLH transcription factor)
- MYF5 (myogenic factor 5)
- NOTCH1 (notch receptor 1)
- PIK3CB (phosphatidylinositol-4,5-bisphosphate 3-kinase catalytic subunit beta)
- PIK3CD (phosphatidylinositol-4,5-bisphosphate 3-kinase catalytic subunit delta)
- PIK3CG (phosphatidylinositol-4,5-bisphosphate 3-kinase catalytic subunit gamma)
- MAP2K7 (mitogen-activated protein kinase kinase 7)
- PTCH1 (patched 1)
- SNAI1 (snail family transcriptional repressor 1)
- SOS1 (SOS Ras/Rac guanine nucleotide exchange factor 1)
- NCOA2 (nuclear receptor coactivator 2)
- DUX4 (double homeobox 4)
- PARP1 (poly(ADP-ribose) polymerase 1)
- AGER (advanced glycosylation end-product specific receptor)
- AKT1 (AKT serine/threonine kinase 1)
- APEX1 (apurinic/apyrimidinic endodeoxyribonuclease 1)
- CAV1 (caveolin 1)
- CBL (Cbl proto-oncogene)
- CDKN1C (cyclin dependent kinase inhibitor 1C)
- COL11A2 (collagen type XI alpha 2 chain)
- CRK (CRK proto-oncogene, adaptor protein)
- MAPK14 (mitogen-activated protein kinase 14)
- EFNA1 (ephrin A1)
- EGFR (epidermal growth factor receptor)
- ERBB2 (erb-b2 receptor tyrosine kinase 2)
- ETV6 (ETS variant transcription factor 6)
- EWSR1 (EWS RNA binding protein 1)
- EZH2 (enhancer of zeste 2 polycomb repressive complex 2 subunit)
- FGFR4 (fibroblast growth factor receptor 4)
- MTOR (mechanistic target of rapamycin kinase)
- HTC2 (hypertrichosis 2 (generalized, congenital))
- IARS1 (isoleucyl-tRNA synthetase 1)
- ICAM1 (intercellular adhesion molecule 1)
- IGF1R (insulin like growth factor 1 receptor)
- IGHG3 (immunoglobulin heavy constant gamma 3 (G3m marker))
- IGHG4 (immunoglobulin heavy constant gamma 4 (G4m marker))
- ILK (integrin linked kinase)
- JUP (junction plakoglobin)
- SMAD4 (SMAD family member 4)
- MEF2A (myocyte enhancer factor 2A)
- MEF2C (myocyte enhancer factor 2C)
- MET (MET proto-oncogene, receptor tyrosine kinase)
- MMP2 (matrix metallopeptidase 2)
- NELL1 (neural EGFL like 1)
- YBX1 (Y-box binding protein 1)
- PRKDC (protein kinase, DNA-activated, catalytic subunit)
- MAPK8 (mitogen-activated protein kinase 8)
- PTEN (phosphatase and tensin homolog)
- RHD (Rh blood group D antigen)
- TSPAN31 (tetraspanin 31)
- SGCA (sarcoglycan alpha)
- SMARCA4 (SWI/SNF related BAF chromatin remodeling complex subunit ATPase 4)
- SMO (smoothened, frizzled class receptor)
- SMPD1 (sphingomyelin phosphodiesterase 1)
- SRMS (src-related kinase lacking C-terminal regulatory tyrosine and N-terminal myristylation sites)
- STATH (statherin)
- SUV39H1 (SUV39H1 histone lysine methyltransferase)
- TAFAZZIN (tafazzin, phospholipid-lysophospholipid transacylase)
- TEAD1 (TEA domain transcription factor 1)
- TERT (telomerase reverse transcriptase)
- TGFB1 (transforming growth factor beta 1)
- TH (tyrosine hydroxylase)
- UROD (uroporphyrinogen decarboxylase)
- VEGFA (vascular endothelial growth factor A)
- WNT2 (Wnt family member 2)
- CXCR4 (C-X-C motif chemokine receptor 4)
- AIMP2 (aminoacyl tRNA synthetase complex interacting multifunctional protein 2)
- NCOA1 (nuclear receptor coactivator 1)
- PROM1 (prominin 1)
- CD163 (CD163 molecule)
- GRAP2 (GRB2 related adaptor protein 2)
- EDIL3 (EGF like and discoidin domains 3)
- SPRY1 (sprouty RTK signaling antagonist 1)
- CIB2 (calcium and integrin binding family member 2)
- AHSA1 (activator of HSP90 ATPase activity 1)
- HPSE (heparanase)
- HEY1 (hes related family bHLH transcription factor with YRPW motif 1)
- RNF19A (ring finger protein 19A, RBR E3 ubiquitin protein ligase)
- WWTR1 (WW domain containing transcription regulator 1)
- POLDIP2 (DNA polymerase delta interacting protein 2)
- EIF3K (eukaryotic translation initiation factor 3 subunit K)
- CD274 (CD274 molecule)
- SUFU (SUFU negative regulator of hedgehog signaling)
- VANGL2 (VANGL planar cell polarity protein 2)
- KIDINS220 (kinase D interacting substrate 220)
- LRFN3 (leucine rich repeat and fibronectin type III domain containing 3)
- PPP1R2C (PPP1R2 family member C)
- ALKBH6 (alkB homolog 6, nucleotide demethylase)
- ARHGEF25 (Rho guanine nucleotide exchange factor 25)
- AMER1 (APC membrane recruitment protein 1)
- H19 (H19 imprinted maternally expressed transcript)
- MIR206 (microRNA 206)
